Gene set: stevens-johnson syndrome
Species: Homo sapiens
Database: Harmonizome dataset DISEASES Text-mining Gene-Disease Association Evidence Scores
Set type: disease
Association: gene-disease associations from automated text-mining of biomedical literature
Measurement: association by text-mining

Genes (67):
- HSPG2 (heparan sulfate proteoglycan 2)
- GNLY (granulysin)
- HLA-C (major histocompatibility complex, class I, C)
- HLA-E (major histocompatibility complex, class I, E)
- HLA-A (major histocompatibility complex, class I, A)
- PRF1 (perforin 1)
- KRT3 (keratin 3)
- GZMB (granzyme B)
- FASLG (Fas ligand)
- NFKBIZ (NFKB inhibitor zeta)
- HLA-B (major histocompatibility complex, class I, B)
- PTGER3 (prostaglandin E receptor 3)
- PSORS1C1 (psoriasis susceptibility 1 candidate 1)
- BAG6 (BAG cochaperone 6)
- OR6B1 (olfactory receptor family 6 subfamily B member 1)
- OR13F1 (olfactory receptor family 13 subfamily F member 1)
- TLR3 (toll like receptor 3)
- CD4 (CD4 molecule)
- KLRC2 (killer cell lectin like receptor C2)
- EPHX1 (epoxide hydrolase 1)
- ABCC10 (ATP binding cassette subfamily C member 10)
- CCL27 (C-C motif chemokine ligand 27)
- CYP2C9 (cytochrome P450 family 2 subfamily C member 9)
- PPP2R3B (protein phosphatase 2 regulatory subunit B''beta)
- IVD (isovaleryl-CoA dehydrogenase)
- OR5K1 (olfactory receptor family 5 subfamily K member 1)
- MUC21 (mucin 21, cell surface associated)
- OPLAH (5-oxoprolinase, ATP-hydrolysing)
- KLRD1 (killer cell lectin like receptor D1)
- CD79A (CD79a molecule)
- CYP2C19 (cytochrome P450 family 2 subfamily C member 19)
- CYP2B6 (cytochrome P450 family 2 subfamily B member 6)
- MSH5 (mutS homolog 5)
- KERA (keratocan)
- FLG (filaggrin)
- DSP (desmoplakin)
- IL4R (interleukin 4 receptor)
- TGM1 (transglutaminase 1)
- SLURP1 (secreted LY6/PLAUR domain containing 1)
- TACSTD2 (tumor associated calcium signal transducer 2)
- NAT2 (N-acetyltransferase 2)
- TNF (tumor necrosis factor)
- THEM5 (thioesterase superfamily member 5)
- CYP2D7 (cytochrome P450 family 2 subfamily D member 7 (gene/pseudogene))
- FOXP3 (forkhead box P3)
- MRTFA (myocardin related transcription factor A)
- SCN1A (sodium voltage-gated channel alpha subunit 1)
- CYP2D6 (cytochrome P450 family 2 subfamily D member 6 (gene/pseudogene))
- CD68 (CD68 molecule)
- KRT13 (keratin 13)
- HVCN1 (hydrogen voltage gated channel 1)
- ABCB1 (ATP binding cassette subfamily B member 1)
- CCL11 (C-C motif chemokine ligand 11)
- MUC5B (mucin 5B, oligomeric mucus/gel-forming)
- KRT4 (keratin 4)
- UGT2B7 (UDP glucuronosyltransferase family 2 member B7)
- POMC (proopiomelanocortin)
- CCL17 (C-C motif chemokine ligand 17)
- GOT1 (glutamic-oxaloacetic transaminase 1)
- PTGER4 (prostaglandin E receptor 4)
- MICB (MHC class I polypeptide-related sequence B)
- PAX6 (paired box 6)
- AHSG (alpha 2-HS glycoprotein)
- MUC16 (mucin 16, cell surface associated)
- FPR1 (formyl peptide receptor 1)
- GOT2 (glutamic-oxaloacetic transaminase 2)
- MARCKS (myristoylated alanine rich protein kinase C substrate)
